Gene list: DNA alkylation
Species: Homo sapiens
Database: Harmonizome dataset GO Biological Process Annotations 2023
Description: The addition of alkyl groups to many positions on all four bases of DNA. Alkylating agents can also modify the bases of incoming nucleotides in the course of DNA synthesis. (Gene Ontology, GO_0006305)
Link: http://amigo.geneontology.org/amigo/term/GO_0006305
Set type: biological process
Association: gene-biological process associations from curated gene annotations
Measurement: association by literature curation

Genes (16):
PPM1D, ATRX, FOS, EHMT1, EHMT2, BEND3, GATAD2A, DNMT3L, ATF7IP, DNMT3A, MTRR, DNMT3B, KMT2E, SPOCD1, BAZ2A, HELLS
